Organism: Homo sapiens
Source: Harmonizome
Proteins participating in complexes by manual literature curation

BAK1, BAX, ERN1 (BAX-BAK-IRE1alpha complex)
MLST8, MTOR, RICTOR (RICTOR-mTOR complex)
NRP1, PLXNA1, SEMA6D (SEMA6D-PlexinA1-NRP1 complex)
HOXC8, SMAD6 (SMAD6-HOXC8 complex)
GRIA2, GRIP1, PICK1 (PICK1-GRIP1-GLUR2 complex)
BCL10, CASP8, CHUK, IKBKB, MALT1 (CASP8-CHUK-IKBKB-MALT1-BCL10 complex)
LAMTOR2, LAMTOR3, MAPK1 (p14-Mp1-ERK2 complex)
PRDX1, SRXN1 (Sulphiredoxin-peroxiredoxin complex)
EXO1, MLH1, PCNA (EXO1-MLH1-PCNA complex)
JUNB, SUMO1 (Junb-Sumo1 complex)
E2F1, SERTAD1, TFDP1 (Trip(Br1)-Dp1-E2F1 complex)
WRN, XRCC5, XRCC6 (Ku70/Ku86/Werner complex)
GAB1, SHC3 (SHC3-GAB1 complex)
FOXH1, NKX2-5 (Foxh1-Nkx2-5 complex)
CREBBP, CTNNB1, TCF4 (TCF4-CTNNB1-CREBBP complex)
ARRB2, MAP2K4, MAPK10 (MKK4-ARRB2-JNK3 complex)
RAD21, SMC1A, SMC3, STAG1 (Cohesin-SA1 complex)
CAMLG, LCK (p56(LCK)-CAML complex)
APC, DIAPH1, MAPRE1 (EB1-APC-mDia1 complex)
PRMT1 (PRMT1 complex)
CUL1, RBX1, SKP1 (Heterotrimeric SKP1-CUL1-ROC1 complex)
GRB2, INPP5D, SHC1 (Shc-Ship-Grb2 complex, IL-3 stimulated)
ADAM8, ITGA9, ITGB1 (ITGA9-ITGB1-ADAM8 complex; A protein complex that consists of an alpha9-beta1 integrin complex bound to the transmembrane metallopeptidase ADAM8. (Gene Ontology, GO_0071133))
HTR1B, HTR1D (HTR1D-HTR1B complex)
MAML1, NOTCH1, RBPJ (RBPJ-NotchIC-Mastermind complex)
TICAM1, TICAM2, TLR4 (TICAM1-TICAM2-TLR4 complex)
BARD1, BRCA1, UBE2L3 (BRCA1-BARD1-UbcH7c complex)
ING1, PCNA (ING1-PCNA complex)
CREBBP, SMAD2, SMAD4 (CREBBP-SMAD2-SMAD4 pentameric complex)
DOK1, MAP4K4, NCK1, RASA1 (Dok1-Map4k4-Nck1-Rasa1 complex)

Collection: CORUM Protein Complexes
